Set: GOMF_CARNITINE_O_ACYLTRANSFERASE_ACTIVITY
Species: Homo sapiens
Database: MSigDB 2026.2.Hs, GO molecular function
Description: carnitine O-acyltransferase activity
Exact source: GO:0016406

Members (5):
- CPT1A (carnitine palmitoyltransferase 1A)
- CPT1B (carnitine palmitoyltransferase 1B)
- CPT2 (carnitine palmitoyltransferase 2)
- CRAT (carnitine O-acetyltransferase)
- CROT (carnitine O-octanoyltransferase)
